Organism: Homo sapiens
Source: ChEA3 tissue library, innate immunity
Content: genes co-expressed with the factor in samples of this tissue

Co-expressed genes (300):
SLC4A2 ENG MMP9 UBTD1 NFATC1 RGS10 CACNA2D4 ATOSB TMEM51 GNA15 GAS2L1 PHETA1 SLC39A13 CMTM3 PLEK2 CAPZB HTRA1 CRYL1 KIFC3 GPX1 AGAP3 PPP1R12C TSPAN4 EMC10 SPI1
GPR68 PHC2 FAM151A NPC2 TCIRG1 TPBGL SLC16A3 GNPTG VKORC1 RHOG TNFRSF12A HTRA3 PARVB MYH16 TSHZ3 TBXAS1 GBGT1 CARD19 TWF2 FADD SLC39A1 ECM1 ANGPTL6 HOMER3 MAPK13
IFFO1 GGA1 RAB1B ABHD17A FUCA2 METRNL FCGRT HM13 TOM1 RIN3 ARHGAP4 MIER2 C11orf68 TFE3 CORO7 BAX TPD52L2 C5AR1 IFNGR2 PLEKHO2 NFKBIE CNRIP1 GLMP RAB5C TRIM47
CLN6 SLC43A2 ARRB2 CD14 SP6 MPP1 TMED9 CTDSP1 TRAPPC1 CISD3 TNFRSF1A PPP4C MAP1S GSTO1 GRN SLC9B2 LGALS1 PLAU C8orf58 GPSM3 RP11-326A19.5 TMEM119 RAB35 HPS6 SUMO3
OAF THOP1 COL23A1 MAN2B1 CTSZ TGFBI CD163 IRAK1 ANPEP SIGLEC9 NPY4R CTSK PID1 DBNDD2 ANAPC2 HYAL1 FAM20C ANKH CHST13 SRA1 SPNS1 TATDN2 TPCN1 GET3 ABHD16B
PLIN3 AP2S1 RAB34 SLC10A3 STAB1 DNASE1L1 LGI2 COMT KLHL26 STARD3 REM1 WDR91 PLXND1 PLD3 PLD2 MAP7D1 LMF2 APMAP NCKAP5L NAA60 GNB2 FERMT3 ABHD12 BRI3 MAFB
DNASE2 SLC66A2 VPS18 ITGB5 CTSB EFHD2 HNMT B3GNT3 HCLS1 CD151 COMMD7 PGAP3 ARHGEF10L CLEC11A RNASE1 CALHM2 RALY KREMEN2 LMTK1 B3GAT3 SEMA6B MRO MUL1 SCARF1 PIK3R5
CDIPT PLEKHM1 KXD1 PILRA TMEM259 TESK1 SCAMP4 ATP6V0C TLR2 TNFSF12-TNFSF13 UBE2M GHDC RALA MEGF6 CRYBB1 SNF8 CAPNS1 ATP6V0E1 ARPC4 FTH1 MBD3 ZNF787 CSF1R PWWP2B HS1BP3
RBM42 IKBKG ZACN PLTP ARL8A NQO2 TPRA1 SLC8B1 TMEM115 TMEM250 DPP7 ADI1 RNF175 MAP3K11 AP5Z1 STEAP3 SH3TC1 CLTA DAGLB NPY4R2 SDF4 LGMN RAB7B MAP2K2 UBAC1
NINJ1 GYPC AC090505.5 GPAA1 TRAPPC14 PLEKHM2 CTDNEP1 PFN1 EMILIN2 RP11-57B24.1 LEMD2 CLCN7 RAB13 CCDC28A SLC66A1 P2RY11 TOR4A ZNF438 SCAMP2 RIN1 C3orf62 RNASEK GNA12 EEPD1 ADAP1
OSCAR IER5L VAV1 EMP3 SERPINB6 DUSP23 PITPNA MPDU1 AC104534.3 OVCA2 ABTB1 LAPTM5 ACTR1A SGTA PLOD3 PHAF1 HDAC10 NDUFA8 YIF1B CEBPB ARMC9 HS3ST1 SLC2A8 EHBP1L1 PDE4A
SLC36A1 PRELID3A CYBA PAGE2 ADAP2 STAC3 FMNL1 ARPC1B C1QA MYO7A RUFY1 PHF23 MERTK TFEB HEBP1 EML3 ULK3 RNF135 AK5 CORO1B C3AR1 IFNAR2 FO538757.1 URM1 KIAA2013

Transcription factor: JDP2 (Jun dimerization protein 2)
